Organism: Sus scrofa
Source: Gene Ontology annotations
Aspect: biological process
Evidence codes: IBA biological aspect of ancestor; IEA electronic annotation

Genes annotated directly (1):
- DAO (D-amino acid oxidase): involved in, IEA; IBA

GO term: D-serine catabolic process
The chemical reactions and pathways resulting in the breakdown of D-serine.
Identifier: GO:0036088
Synonyms: D-serine breakdown; D-serine catabolism; D-serine degradation
Parent terms: is a D-amino acid catabolic process
